organic cyclic compound catabolic process
Homo sapiens, Harmonizome dataset GO Biological Process Annotations 2015

The chemical reactions and pathways resulting in the breakdown of organic cyclic compound. (Gene Ontology, GO_1901361)

Link: http://amigo.geneontology.org/amigo/term/GO:1901361
Set type: biological process

Genes (468):
EXO5, PABPC1, SRD5A2, EIF4A1, PRTFDC1, RPL27A, RPL10, PATL1, PELO, AHCY, RPS18, ALDH6A1, UPF3A, RPS16, AFMID, LSM2, RPL24, MGME1, RPL19, RPA1, DPYD, RPS27, APOBEC3C, RPL32, ALDH1L2,
CNOT12, RPL7, AKR1D1, NEIL2, RNPS1, HMOX2, CYP46A1, KPNB1, ABCE1, ENDOV, ENTPD2, HSD17B14, RPL8, LIG1, ZRANB3, MUTYH, PRODH2, RPL41, RPL18A, RPS25, DEDD2, RC3H1, NOCT, KYAT3, ZPR1,
CNOT2, ERN1, RPL35, DHX34, AMPD3, RPL27, FBH1, AGO4, EXOSC9, EXOSC2, RPL36, MAOB, EIF4E, RPL26, CYP2A6, THRAP3, RPL3L, CYP24A1, AMDHD1, DUT, BLVRB, HSD17B6, HMGA2, RPS4X, RPL23,
DNASE1L3, DIO3, EIF4G1, ALDH4A1, RPL6, RPL37A, KHSRP, QDPR, DNASE1L1, LSM6, NUDT16, CYCS, ATM, KMO, MBD4, ENDOG, NT5C1A, DIS3L2, TYMP, RPL34, BLM, TDG, KYNU, PDE8A, EIF3E,
SMG9, PPP2CA, CYP27B1, CNOT4, ADA2, SMG5, MEIOB, ENTPD1, GTF2H3, XRCC3, RPS29, APEX1, TRERF1, MUS81, DXO, TDO2, RPLP1, RAD51C, ERCC3, PON3, PDE1A, ERN2, DPYSL2, KYAT1, DCLRE1A,
RPS7, DDB1, GPX1, HDC, DCTPP1, ENTPD3, RPL31, HPD, HMGB1, SULT2A1, PPP1R8, NUDT18, PDE4D, AMBP, ERCC1, DPYSL5, RPL35A, UROC1, APOBEC1, ERCC2, DNASE2, RPL13, APOBEC3F, RNASE6, TUT4,
SUPV3L1, RPS23, AADAT, RPS20, AGO3, MAOA, RPS13, CCNH, PAN3, DDX6, CYP3A4, RPS9, DERA, DPYSL4, ALDH1L1, RPS17, HNRNPD, PDE4B, RPS3, MAGOH, TAT, CYP1A1, CNOT6, SMUG1, STS,
PDE8B, HINT1, EXOSC10, RPS12, RPL5, APTX, UPF1, XRN2, RPL14, AGO1, TET2, RPL4, CAT, QPRT, IDO1, SETMAR, MPG, UGT2B4, CNOT10, RPL18, UPF2, DFFB, DROSHA, OAS2, MRE11,
EPHX2, PPP2R1A, LSM4, DCP1A, APOBEC2, RBM8A, NUDT5, DIS3L, MLYCD, CYP39A1, EXOSC1, UPP1, APLF, NUDT15, SMARCAD1, NCBP1, UGT1A4, NANOS2, RNASEH2A, RPLP2, RPL11, SAMHD1, COMT, AGXT2, GALT,
RPS15, NUDT9, MTPAP, CYP1A2, AICDA, CRMP1, IDO2, SMG1, LIN28B, PDE11A, NT5M, APOBEC3H, SPO11, ERCC5, NEIL3, PCBD1, EXOSC4, RNASEH2C, NT5C, NT5C3A, RPS6, RPS11, RNASET2, CDA, NUDT1,
H1-0, APOBEC3G, PARN, RPA2, DPYS, TUT1, CYP7A1, EXOSC3, RPL26L1, CNOT9, PDE5A, CSDE1, DPYSL3, RAD50, YWHAH, EXOSC8, PYM1, LSM5, LSM3, PAH, RPL39, GDA, BLVRA, PDE7A, NEIL1,
RPS27A, RPL13A, DBH, CASC3, RNH1, ENPP1, HSD17B11, ZFP36L2, SMG8, PAIP1, CNOT3, SLC6A3, EXOG, RBBP8, CNP, RPS19, ZFP36, ALLC, RPL3, DNPH1, RPS15A, RPL10A, UPP2, PNPT1, ETF1,
SCARF1, RPL38, APEX2, EIF4A2, URAD, NUDT12, HPRT1, NUDT3, GTF2H4, MNAT1, RPL15, RPL7A, MT3, RNASEH2B, EDC3, HOGA1, ENTPD4, DAO, OGG1, RAD9A, RAD1, PNKP, PNRC2, TATDN2, SCARB1,
NUDT7, RPL30, EXOSC6, MAPDA, APOE, PABPC4, RPLP0, NTHL1, RPS3A, RPS28, POLD1, FGF23, DICER1, UBA52, RNASE3, RPL22, FTCD, RPS5, CNOT1, TENT4B, DCLRE1C, POLR2G, GSPT1, FOXL2, DCPS,
GSPT2, TUT7, PAN2, ISG20, MTAP, PDE3A, PDE3B, PDE4C, SNX17, AIFM1, EXOSC7, RPL9, HAL, ZFP36L1, CDK7, EIF4A3, ASPDH, PDE7B, ENPP4, FEN1, HAAO, TREX2, TATDN1, RNASEH1, LSM7,
CNOT7, XPC, NT5C2, RPL28, PDE2A, RPA3, RPS8, RAD23B, ITPA, CASP3, CTIF, DNASE1L2, CNOT6L, GEN1, NCBP2, HMGB2, LSM1, GTF2H1, CNOT11, LRTOMT, DCP2, ALKBH1, TATDN3, RPL36A, PDE4A,
PDE10A, UBE2V2, RPL21, RPL37, UGT1A1, DNASE2B, NBAS, ADA, RPL12, EDC4, ERCC4, DNASE1, GSTZ1, ENPP3, RPS14, NT5E, TENT2, DCP1B, PNP, POP1, FAN1, DIS3, RNASE2, RPS10, PPP2R2A,
NME1, UBE2N, SLX4, RPS24, CNOT8, CECR2, UNG, RPS2, XPA, DDB2, RAD52, MLH1, RPL23A, SMG6, HGD, UPB1, XRN1, FAH, POLR2D, RPSA, PDE1B, PRODH, DNA2, LIN28A, RPS21,
DFFA, UPF3B, RPL29, RPS4Y1, SMG7, KPNA1, TREX1, XDH, EIF4B, ACMSD, EXO1, HMOX1, ERI1, PDXP, EXOSC5, GOT2, MGAT1, ZHX2
